Gene set: LINC02439
Species: Homo sapiens
Database: Enrichr library lncHUB lncRNA Co-Expression
Set type: genes whose expression correlates most with the named gene across public RNA-seq samples
Resource: https://amp.pharm.mssm.edu/lnchub/

Genes (100):
ACSBG2, ACTL7A, ACTL7B, ACTL9, ACTRT2, ADAM30, ANKRD7, ASB18, BOD1L2, BPIFA3, C10orf62, C16orf78, C16orf82, C20orf173, CATSPER4, CBLL2, CCDC42, CCDC70, CCT8L2, CETN1, CIMIP4, CMTM2, CRX, CST8, CYLC2,
DAOA, DEFB105A, DEFB118, DEPDC4, DKKL1, EXD1, FAM221B, FAM236C, GARIN3, GJD4, GK2, GLT6D1, GOLGA6A, GOLGA6B, GOLGA6C, GOLGA6D, GOLGA8F, GOLGA8G, GSTT4, H1-7, HMGB4, IQCF2, IQCF3, IRGC, KIF2B,
KLHL10, LELP1, LYPD4, NFILZ, OR10K1, OR2B3, OR4K2, OR5A1, OR5AP2, OR5W2, OR6C65, OR6Q1, OR6S1, OR8H2, OR9Q1, P3R3URF, PCDHB1, PDHA2, PGK2, POM121L12, PPP3R2, PRM1, PRM2, PROP1, PRR30,
PRSS37, SCP2D1, SEC14L3, SHOX, SLC19A4P, SLC35G3, SLC35G4, SLC35G5, SLC36A3, SPATA3, SUN5, TAAR5, TEX38, TEX44, TEX51, TEX54, TMCO5A, TMEM225, TMPRSS12, TPD52L3, TRIM75, TSSK1B, UBQLN3, ZIM3, ZNRF4
